Phenotype: foraging hyperactive
Species: Caenorhabditis elegans
Database: WormBase phenotype annotations
Description: Animals extend intensity of roaming and or dwelling activity compared to control animals. In C. elegans, hyperactivity may include an increase in nose-lifts per minute.
Identifier: WBPhenotype:0000237
Parent terms: is a foraging behavior variant
Child terms with annotated genes: dwelling reduced (7); roaming increased (138)

Genes whose perturbation gives this phenotype (9):
- mod-1 (Serotonin-gated chloride channel mod-1): (allele) WBPaper00035327
- cat-1 (Major facilitator superfamily (MFS) profile domain-containing protein): (allele) WB:WBVar00143752
- fab-1: (allele) WB:WBVar00088383
- mdf-2 (HORMA domain-containing protein;Mitotic spindle assembly checkpoint protein MAD2A): (allele) WB:WBVar00241258
- fab-4: (allele) WB:WBVar00090492
- fab-3: (allele) WB:WBVar00090491
- fab-2: (allele) WB:WBVar00090489
- cat-4 (GTP cyclohydrolase 1): (allele) WB:WBVar00143773
- eat-4 (Major facilitator superfamily (MFS) profile domain-containing protein;putative vesicular glutamate transporter eat-4): (allele) WBPaper00031570

Further genes annotated to more specific terms (140):
- 21ur-14233 (ncRNA)
- acd-2 (DEgenerin Like)
- acr-10 (AcetylCholine Receptor)
- acr-11 (AcetylCholine Receptor)
- acr-15 (Acetylcholine receptor subunit alpha-type acr-15)
- acr-18 (AcetylCholine Receptor)
- acr-19 (AcetylCholine Receptor)
- acr-2 (Acetylcholine receptor subunit beta-type acr-2)
- acr-21 (AcetylCholine Receptor)
- acr-23 (Acetylcholine receptor monepantel-1;Betaine receptor acr-23)
- acr-3 (Acetylcholine receptor subunit beta-type acr-3)
- acr-6 (AcetylCholine Receptor)
- apb-1 (AP complex subunit beta)
- asic-2 (Degenerin-like protein asic-2)
- bas-1 (Aromatic-L-amino-acid decarboxylase)
- basl-1 (Aromatic-L-amino-acid decarboxylase)
- C02D4.9 (ncRNA)
- C15C8.6 (Serpentine Receptor, class Z)
- C15C8.8 (uncharacterized protein)
- C27H5.10 (ncRNA)
- C27H5.9 (ncRNA)
- C46A5.6 (uncharacterized protein)
- cat-2 (Biopterin-dependent aromatic amino acid hydroxylase family profile domain-containing protein;Tyrosine 3-monooxygenase)
- daf-3 (Smad protein daf-3)
- daf-5 (Ski protein homolog)
- dat-1 (Sodium-dependent dopamine transporter)
- del-1 (Amiloride-sensitive sodium channel subunit alpha;Degenerin del-1)
- del-3 (DEgenerin Like)
- del-4 (Amiloride-sensitive sodium channel)
- del-7 (Acid-sensing ion channel 1-like)
- del-9 (DEgenerin Like)
- delm-1 (DEgenerin Linked to Mechanosensation)
- delm-2 (DEgenerin Linked to Mechanosensation)
- dnc-1 (Dynactin subunit 1;Dynein associated protein domain-containing protein)
- dop-3 (Dopamine receptor 3)
- eat-16 (RGS domain-containing protein;Regulator of G-protein signaling 7)
- egas-2 (EGF-like domain-containing protein)
- egas-3 (EGF-like domain-containing protein)
- egl-13 (HMG box domain-containing protein;Transcription factor egl-13)
- egl-17 (uncharacterized protein)
- egl-2 (Potassium voltage-gated channel protein eag)
- egl-23 (Potassium channel domain-containing protein)
- egl-28
- egl-30 (Guanine nucleotide-binding protein subunit alpha)
- egl-36 (Potassium voltage-gated channel protein egl-36)
- egl-40
- egl-44 (TEA domain-containing protein;Transcription enhancer factor-like protein egl-44)
- egl-9 (Hypoxia-inducible factor prolyl hydroxylase)
- flp-10 (FMRF-Like Peptide)
- flp-11 (SPLDEEDFAPESPLQ-amide)
- flp-12 (FMRF-Like Peptide)
- flp-16 (GQTFVRF-amide)
- flp-17 (FMRF-Like Peptide)
- flp-18 (SVPGVLRF-amide 3)
- flp-19 (WANQVRF-amide)
- flp-25 (FMRF-Like Peptide)
- flp-28 (FMRF-Like Peptide)
- flp-3 (TPLGTMRF-amide)
- flp-33 (FMRF-Like Peptide)
- flp-6 (QQDSEVEREMM)
- gar-2 (G-protein coupled receptors family 1 profile domain-containing protein;Muscarinic acetylcholine receptor gar-2)
- goa-1 (Guanine nucleotide-binding protein G(o) subunit alpha)
- gpa-1 (Guanine nucleotide-binding protein alpha-1 subunit)
- gpa-10 (Guanine nucleotide-binding protein alpha-10 subunit)
- gpa-11 (Guanine nucleotide-binding protein alpha-11 subunit)
- gpa-13 (Guanine nucleotide-binding protein alpha-13 subunit)
- gpa-14 (Guanine nucleotide-binding protein alpha-14 subunit)
- gpa-15 (Guanine nucleotide-binding protein alpha-15 subunit)
- gpa-16 (Guanine nucleotide-binding protein alpha-16 subunit)
- gpa-17 (G Protein, Alpha subunit)
- gpa-2 (Guanine nucleotide-binding protein alpha-2 subunit)
- gpa-3 (Guanine nucleotide-binding protein alpha-3 subunit)
- gpa-4 (Guanine nucleotide-binding protein alpha-4 subunit)
- gpa-5 (Guanine nucleotide-binding protein alpha-5 subunit)
- gpa-7 (Guanine nucleotide-binding protein alpha-7 subunit)
- gpa-8 (Guanine nucleotide-binding protein alpha-8 subunit)
- gpa-9 (Guanine nucleotide-binding protein alpha-9 subunit)
- gpc-1 (Guanine nucleotide-binding protein subunit gamma)
- ins-16 (INSulin related)
- K11G12.9 (ncRNA)
- lev-8 (AcetylCholine Receptor)
- lin-39 (Homeobox protein lin-39)
- lon-2 (LONg)
- lov-1 (Location of vulva defective 1)
- M01A10.7 (ncRNA)
- nlp-1 (Neuropeptide-like protein 1)
- nlp-12 (Neuropeptide-Like Protein)
- nlp-14 (Neuropeptide-Like Protein)
- nlp-15 (Neuropeptide-Like Protein)
- nlp-17 (Neuropeptide-Like Protein)
- nlp-18 (Neuropeptide-Like Protein)
- nlp-2 (Neuropeptide-Like Protein)
- nlp-20 (Neuropeptide-Like Protein)
- npr-1 (Neuropeptide receptor npr-1)
- npr-3 (Neuropeptide receptor 3)
- ocr-4 (Ion transport domain-containing protein)
- ocrl-1 (Rho-GAP domain-containing protein)
- odr-3 (Guanine nucleotide-binding protein alpha-17 subunit)
- osm-9 (Ion transport domain-containing protein)
- pdl-1 (Phosphodiesterase delta-like protein)
- pkc-1 (Protein kinase C;Protein kinase C-like 1B)
- pmk-1 (Mitogen-activated protein kinase pmk-1)
- rict-1 (RICTOR_N domain-containing protein;Rapamycin-insensitive companion of mTOR domain-containing protein)
- scc-2 (Nipped-B-like protein scc-2)
- sem-4 (Spalt-like protein sem-4)
- ser-1 (G-protein coupled receptors family 1 profile domain-containing protein)
- ser-2 (G-protein coupled receptors family 1 profile domain-containing protein;Tyramine receptor Ser-2)
- ser-5 (G-protein coupled receptors family 1 profile domain-containing protein)
- ser-6 (G-protein coupled receptors family 1 profile domain-containing protein)
- ser-7 (G-protein coupled receptors family 1 profile domain-containing protein)
- snf-10 (Transporter)
- snf-11 (Transporter)
- snf-2 (Transporter)
- snf-4 (pseudo)
- snf-7 (Transporter)
- snf-8 (pseudo)
- spe-26 (Spermatocyte protein spe-26)
- sup-9 (Two pore potassium channel protein sup-9)
- syg-1 (Ig-like domain-containing protein;Synaptogenesis protein syg-1)
- T01B6.1 (uncharacterized protein)
- T19A6.1 (PQ-loop repeat-containing protein 1)
- T19C4.12 (ncRNA)
- T19C4.17 (ncRNA)
- T19C4.19 (ncRNA)
- T19C4.5 (GLOBIN domain-containing protein)
- T19C4.t1 (tRNA-Leu)
- tdc-1 (Tyrosine decarboxylase)
- tom-1 (Lethal giant larvae homologue 2 domain-containing protein;V-SNARE coiled-coil homology domain-containing protein)
- tph-1 (Biopterin-dependent aromatic amino acid hydroxylase family profile domain-containing protein)
- trp-1 (Transient receptor ion channel domain-containing protein;Transient-receptor-potential-like protein)
- trp-2 (Transient receptor ion channel domain-containing protein)
- trpa-2 (Ion_trans domain-containing protein)
- trpl-2 (Ion_trans domain-containing protein)
- unc-105 (Degenerin-like protein unc-105)
- unc-127
- unc-29 (Acetylcholine receptor subunit beta-type unc-29)
- unc-8 (Degenerin unc-8)
- W07E11.1 (glutamate synthase (NADH))
- ZK1010.t1 (tRNA-Ser)
- ZK1290.18 (ncRNA)
